otopalatodigital syndrome type 1
Homo sapiens, GenCC gene-disease validity submissions

Identifier: MONDO:0010704

Genes (1):
- FLNA (filamin A): supportive (x-linked, Orphanet) PMID:20301567
